VDR 23401126 CHIPSEQ LCLANDTHP1 HUMAN
Homo sapiens, ChEA3, literature ChIP-seq library

Content: genes bound by the factor in one published ChIP-seq study

Putative targets (230):
ABTB2, ACVR1B, ADGRE5, ADGRL4, AGBL4, AGPAT1, AIG1, AKIRIN1, ALDOA, ANP32A, AP3M2, APBB1IP, APCDD1, ARHGAP12, ARHGEF2, ARHGEF28, ARID4A, ARSG, ASAP2, B3GNT2, BAG3, BCAT1, BCL2, BCL2L1, BEND5,
BHLHE23, BMAL1, BMP8A, BMP8B, CACNA1C, CACNA1D, CAMP, CARD11, CARS1, CD248, CELF2, CFHR4, CHD9, CHL1, CKMT1A, CLCN7, CLMN, CMIP, CNOT1, CRADD, CRTAP, CRYZL1, CYP19A1, CYTH4, DBNL,
DCLK1, DENND6B, DLGAP1, DMRTA2, DNAJB12, DSCAML1, EBF3, EFCAB14, EFNA5, ELF4, ELL, ENTPD7, EXOSC7, FAM53B, FBXO24, FGF14, FNIP1, FOXK1, FOXN3, FRMD4A, FSTL4, GALNT5, GAS7, GFI1B, GLI3,
GNG7, GOLGB1, GOLIM4, GPHN, GPT2, GXYLT2, H4C11, HIVEP2, HNRNPA0, HSD11B1, HSD17B2, HTT, IFI27L1, IGFBP7, IL21R, INPP4A, INSR, INTS6L, INTS9, IQSEC3, IRAK2, IRF5, ISM1, ITGB2, ITGB5,
ITM2C, ITPK1, KCNIP1, KDM5B, KRT35, LAT2, LPAR1, LRCH1, LRCH4, LRIG1, LRSAM1, MAGI3, ME3, MED26, MID1IP1, MINDY4, MKLN1, MOB3B, MPND, MRTFA, MYO9B, N4BP2, NCK2, NCOR2, NEFH,
NEGR1, NKAIN2, NLN, NLRC5, NMNAT2, NUBP1, OTOF, OXCT2, P2RY8, P4HB, PABPC1, PDE4DIP, PDZD7, PHAX, PHF8, PHGDH, PIEZO1, PIK3C2B, PITPNM2, PKD1L1, PKHD1, PLAT, PLB1, PPFIBP2, PPP1R2,
PPP2R3A, PRELID3A, PRKCH, PRKN, PRMT9, PSMB1, PTAFR, PTBP1, PTGER4, PTK2, PTPN2, PUDP, RAB37, RAC2, RALA, RAP1A, RBM15, RBM47, RCSD1, RELT, RFT1, RGS3, RNF5, RNLS, ROPN1B,
RPL12, RPRD2, RUBCN, SCUBE1, SCYL2, SDC1, SEMA6B, SERINC2, SEZ6, SFT2D1, SFXN3, SH3TC1, SLC22A23, SLC25A4, SLC35D4, SLC37A2, SLC38A9, SLC5A4, SLC9A7, SMARCA5, SNTG1, SNX30, SORCS2, SP100, SSH1,
STAP2, STK24, STX8, SULF2, TBC1D5, TBP, TBXAS1, THSD7A, TLE4, TMEM105, TMEM8B, TNFAIP1, TNFRSF14, TNR, TRAPPC3, TRERF1, TRIM56, TRIP12, TSPAN2, USP2, VASH2, VDR, VPS37B, WDR81, XKR6,
XYLT1, ZMIZ1, ZNF217, ZNF584, ZNF609
